Organism: Homo sapiens
Source: miEAA, miRPathDB Reactome mature

microRNAs (3):
- hsa-miR-6074
- hsa-miR-548o-3p
- hsa-miR-1323

microRNA set: Activation of TRKA receptors
